# TOV-21G

Organism: Homo sapiens
Source: Harmonizome dataset COSMIC Cell Line Gene Mutation Profiles
Set type: cell line
Association: gene-cell line associations by mutation of gene in cell line
Measurement: gene mutation by data aggregation

This cell line was initiated in October of 1991 from a patient of French-Canadian descent with no family history of ovarian cancer. (BRENDA Tissue and Enzyme Source Ontology, BTO_0005183)

Genes (1428):
SLC9D1, OR10W1, STRN, ST6GAL2, TPX2, GLI4, NBN, SCAMP2, RXRB, OR2Y1, LOXL2, PLCB3, SUN1, FZD2, NELFA, ACAP1, CA2, RAB14, ATXN1, AKR1B10, SH2D3C, PCDHAC2, ADARB2, MYO3B, BAG5,
CCL19, HLA-B, FOXH1, ABCB8, TENM1, HYLS1, FBH1, H1-4, PKM, ING4, COL24A1, IQSEC1, SIK3, GRIN2D, SARAF, ZNF432, CFAP46, KCNJ4, NYAP2, ACAT2, MYO3A, XKR6, CLASP1, ANGPTL2, PAK3,
LRP2, RNF31, DBN1, ATG9B, AKAP11, IFT172, MCM4, ACBD3, DRD3, ACOX2, SLC37A2, ZFX, FZD8, UPK2, TRIM31, SRGAP2, MYO7A, ANKRD28, TCOF1, FAM186B, GFM1, ECHDC2, ARNT2, GREM1, CTTNBP2,
SLC4A5, TECPR2, PKP4, DYNC2I2, COL18A1, ACAN, ZIM2, IFNAR2, IL11RA, PCDH1, LCE3E, TRAK1, PSMA1, LAMA5, ZNF93, INTS1, SLCO6A1, SYTL2, PTPRT, TMPRSS2, CEP57, CRYBG2, PIGK, FAM178B, RNF213,
DSEL, TBCD, H3-7, CTNND1, DNAH11, CEP68, DNAH7, MYH9, FLNC, LRP1, DNAJC16, RGPD4, CD300LG, WT1, RAG1, PKD1L1, FGD4, KLHL4, FLNA, TUT1, GDF5, SATB1, EML6, TRIB3, EXT2,
SYNE2, DENND2B, LAMC2, LNX2, CPN2, SEMA4G, SLC22A2, POLR3E, VIM, TRMT6, TTC14, MDN1, NR3C2, PTPRN, ASPM, OR1F1, UBR2, ZNF677, TBR1, ARID1A, CENPBD1P, MUC16, RCOR2, TTLL6, PHF3,
NLRP1, TCF3, PPP2R1B, ZFHX3, SRF, CD93, PRG4, NCSTN, POU3F4, CCDC93, NID2, NAA35, SLC35B4, SCN10A, OR6C4, COL4A5, MKRN2, GOLGA8IP, INPP5A, PCDHA2, SYNE3, CACNA1F, SLC25A53, CPA6, PPP2R5B,
AHNAK, ZNF292, PCDHB12, CATSPER4, SLITRK1, MGAM, BCL11A, KIAA1549, PAX2, ASB10, PRMT1, CCND1, MCF2, ANKHD1-EIF4EBP3, PHACTR3, RABL2B, PHF2, TTPAL, TXNRD2, DMD, TYW1, NR5A1, NRP2, PEX16, MED27,
OR7D4, RSPH4A, CASS4, RBM6, PLCE1, TIMELESS, PALMD, UBR5, ABCC3, PCCA, PCDHB10, KAZALD1, KIF15, CIT, CA5B, IFFO1, ANKRD17, RUMY4, FSCN2, STRBP, OLFM4, ATP6V0E2, TYRO3, ISL1, EFCAB5,
CENPH, LLGL1, CSF1, SENP7, H6PD, OR1N1, TDRD6, GLIS1, SFMBT2, STAB1, KRT7, CLCN6, HOMER1, TMPRSS12, RIPK2, NSD1, TRIM72, CNTNAP3, ATG16L2, PRPS2, C2CD3, SERHL2, TNRC6A, RCBTB1, TRMT10C,
MAPKBP1, CETP, HTR7, TMEM201, ARB2A, PARP9, TRO, TEX10, GRWD1, MYL6, CLEC16A, CD274, PALS2, ATP7A, PAX8, KIAA1328, PPP4R1L, FOXO1, MEGF6, MCCC2, KDM2B, FBN3, BMPR2, GNL1, IL1RAP,
GATA6, TATDN2, PDGFD, GCKR, PLA2G4A, SYNPO, HIC2, PRTG, CSMD2, SLITRK3, CIITA, TNRC6B, ERC2, SLC9A8, MAD1L1, TTN, BTN3A2, CREB1, FBXO9, ANGEL1, ATP7B, GALNT12, TJP1, RBM14, KRT80,
RYR3, SDC2, NT5DC2, DISP2, PCDHB11, CEP192, RNF146, RBM20, NPHS2, DNHD1, NUBP2, METAP1, KLK6, ATP8A1, DLG5, EVA1A, ADCK2, TLE1, PNPT1, ZSCAN4, EFS, ALS2CL, GRN, ERMP1, TTC28,
NPAT, OFD1, ARHGAP32, EMILIN1, BACH1, NCKAP5, GFRA1, SMURF2, SMARCA5, VILL, LAG3, CLDN11, SAR1A, ADNP, ARHGAP44, OVOL2, BICRA, UCN3, OTOF, PTPRC, GLT8D1, CEBPZ, IGDCC4, CLSTN1, SLC16A14,
MIF4GD, TTC21B, CHD7, ANKRD36, NSUN2, USH2A, NME9, ESYT2, CLIP1, HIF3A, SNX22, ZNF365, ADAMTSL3, ATP2C2, ZNF215, NLRC5, PRKAA2, SNAP29, ACAD11, NEIL2, RPS6KC1, FREM1, MYH7B, SYTL4, TACR3,
GPR32, GGNBP2, NOD2, SLC26A8, KDM5A, ZC3H3, AHCTF1, MTF1, CYB5R3, OBSCN, PCDHB4, PSMA3, IL10RA, MTG2, MEST, RAB4A, GLB1L, VGLL4, EP400, PPP6R2, WBP4, GOLGA2, DSCAM, RNF43, EPC2,
TRABD, LRIT1, NTF3, DNAH2, LDHAL6A, SCAND3, OTX2, SSRP1, NOTCH1, EVPL, WASH3P, FGF21, ASIC2, ZBTB17, PKNOX1, STAU1, MAGEE2, COPS9, QARS, SENP1, KNL1, INPPL1, SUPT6H, STAU2, ABR,
NHSL1, PINX1, HSPBP1, FER1L5, BLTP2, ABCC1, TPCN1, SUSD4, DICER1, P4HTM, POLR1C, ZNF268, POM121C, NXN, CTBP2, CABP2, NUMB, SYTL1, CNKSR1, TG, NUP214, INTS6, ITGA6, WNK4, CNTNAP5,
AFG1L, PLA2G15, RCAN2, KLC2, ZNF460, STK11, ADAMTS18, LRRC3, UBC, ZC3H12A, C1QL4, E2F7, RAP1B, WWP1, PODN, SQLE, PRPH2, DRC12, PDZD4, CDK20, HOXD8, GLT6D1, DNAH1, FABP2, GAL3ST1,
SFRP5, KLF10, ITPKB, ITIH1, FOXA2, CROT, TOR1A, MPRIP, ZBTB20, MIGA1, UTS2B, TMEM151A, SLC34A3, ADRA2A, ZW10, TBC1D8B, SETBP1, ZNF846, ANKRD36C, TRIM13, QTMAN, ADAMTS7, PRKACG, CPVL, JAKMIP1,
TMEM131L, ZNF716, KCNU1, BCO2, ZNF780A, NRXN3, IMPG1, CRACD, TRAT1, OR4P4, DNAH8, QTRT1, GATA2, SPTBN1, KAT5, COL4A4, TMPRSS11B, CLCNKA, SIPA1L3, SORCS2, SLC34A2, HHIPL2, COBLL1, ZNF510, RORA,
SEMA6A, PTEN, DLL4, DDR1, ATR, ENO4, SMCR8, DHX29, FBXL7, DLG2, NTHL1, PHC1P1, IQGAP1, ABHD17A, CENPP, PCDHGA4, HAL, SWT1, SEBOX, SLC9B2, SLC44A5, HSP90AB1, C2CD2L, TUT7, COL8A2,
LINGO1, MYO1E, COL27A1, AJAP1, NACC2, STIM1, ERBB3, KCTD3, USP6NL, TAS1R3, SPATA6, AQP5, GTPBP1, RAB11FIP4, AGAP3, CGN, SOX17, SEC24A, JAM3, FBXO38, MOV10, MAMDC2, TNK2, LGSN, ANAPC1,
ADGRV1, MARCHF7, TBX15, HAS1, COMTD1, MYO1A, XYLT2, DDX3X, PTPN13, HIVEP2, MORN5, ITGAD, LAYN, GSN, CSPG5, DNAH12, PITX1, EIF2AK3, MCRS1, SPC25, ARHGEF26, DOCK10, XKR5, LRSAM1, SETD5,
NARS2, DIAPH3, PCDHB15, OSBPL8, SYNJ2, PLEKHH3, GEM, CIMAP1C, NF1, MAP1S, ATP13A5, HERC4, EPB41L1, KMT2E, CCHCR1, OR2T11, SHPRH, GPAA1, LGALS8, SORCS1, ARK2C, TAX1BP1, BCAN, KRAS, SYBU,
MTBP, WASHC2C, NXPE3, RCOR3, SBNO2, RELN, PTPN14, APPL1, EGLN2, CUX2, TAF1, TIAM1, TMTC3, KIF20B, SIGLEC11, DGKD, CERK, CYP1B1, CRTC3, CAMSAP3, JAK1, TULP4, ADGRG4, ZC3H7B, GABBR2,
YLPM1, DDX41, TMEM200C, THAP4, SNX27, TOMM40, NLRX1, IL21R, FBXW10, TNRC6C, STX18, KDM6B, MTSS1, FBXL18, MMP3, CACNA1S, SYDE2, SOBP, ISG20L2, HDAC4, PRRT2, ATP11A, BIRC6, OTUD7A, BBS9,
USP20, ESYT3, HOMEZ, ATRN, TNXB, NFASC, CENPQ, GATA1, NXF5, RYR2, RAB40AL, PTBP2, GPNMB, DMAP1, SH3TC1, H3C12, CHST3, TMPRSS3, SP6, PCDHB18P, MYOM3, SLC12A4, MED15, TMEM33, PLA2G4E,
UBE3B, WNK1, POLR3F, HK1, HDAC6, RASSF5, GPX3, GAS2L2, PCDHGA11, FANCC, DYRK1A, DISP1, FN3KRP, SLC24A3, LAMA4, MTCL1, HNRNPL, SLC38A7, BTAF1, ADGRB3, GMIP, TNPO3, HDAC5, STX5, BEST3,
UNC13A, PPP5C, SPATA2L, HEATR6, WDR27, ALDH16A1, LMNB2, NYNRIN, PIBF1, HNRNPR, HOOK3, GFRA4, PHGDH, CCDC51, RAD50, ISLR2, RTEL1, PLEKHA6, ERCC5, ASB3, SEMA4D, ADAMTS17, SULT1C4, THNSL1, KIAA1958,
PAQR3, YJEFN3, PLEC, DUSP29, PLXNA1, MTERF4, TKT, AFF1, DERL1, PRR14, TTF2, ODAD3, ABCA6, RANBP3L, ZNF783, INSM1, SMYD4, ANKRD50, MCM2, MECR, S100Z, KLHDC4, DRC2, CEP164, TSPAN7,
LRFN4, RGS22, SYCP1, HOXC4, PFKP, CCDC116, KIF20A, PABPC4, RPRD2, MOB3C, PCYT1A, PTCH1, ACMSD, PFAS, SPDEF, NRM, PPP1R26, GGT7, DNAH14, CYLC2, PRPF6, BBS2, BRD3, CCNE1, PREPL,
TBC1D1, ATP6V0A4, MYH14, COXFA4, SMO, MEN1, LGALS12, PTPRCAP, RPS6KA5, PALM, NT5E, WIPF1, PSD3, GCM1, CGGBP1, CD27, FRMD6, ATPAF2, ZACN, NLRP4, LTBP4, SERPINB7, POLG, TMCO5A, SPIN1,
ANO9, VASN, POU2AF1, RYR1, SPATA20, UBE4B, WDFY4, ITGAX, TRIM44, TNS3, PRDM2, SLFNL1, FMN1, OR2J1, DSP, KIF26A, OR11G2, CFAP65, MYH2, PRX, PTPRG, SLTM, SMARCA2, MCM6, DAB2IP,
ZNF607, ALOX15, OTOP3, TRPV6, MIA3, TOM1L1, RANBP3, PRKD2, GABRA3, MMEL1, FAM53A, FNIP1, ESYT1, SYNE1, ELOA2, TBC1D5, MVD, COQ8B, ATG14, GTF3C1, P2RY2, NCR1, RMI1, CYP2B6, MYLIP,
ZBTB35, DEGS2, OLFM2, MX2, TRRAP, SP100, CCDC149, DNAH5, PCDHGB3, MCM8, ARHGAP12, HMGCS1, FCER1G, ARHGEF10L, ZC3H4, FNDC1, FRS3, GRID1, HIF1A, KANK1, KLHDC10, CHST1, TRPC3, EIF3L, CELSR1,
HLA-G, KAT6B, UTP15, ANAPC2, LRBA, ADH1A, OPLAH, FOXD4, DRC5, TAGAP, RBMX, ME2, ASNSD1, LRRC53, MYO1B, NOL7, OXNAD1, EGF, MMP19, LEP, DMRT3, LRFN3, CHST8, ING1, ZNF7,
USP1, EXTL1, GBP1, PLCL1, DOCK3, FGFR3, ZNF516, FANCI, OSBPL7, TSNAXIP1, ADAM22, CNGA4, CDHR3, MARCO, PKN3, CNTN6, RTL8C, PCMTD2, PKHD1L1, CNTN4, ZNF711, MYO18A, TMEM239, CPAMD8, MCCC1,
FBP2, MUC5B, RLIM, PIK3C2A, PPP1R15A, CLEC4F, RSBN1, OR10AG1, SNRK, BLTP3B, WDR93, EIF4EBP1, ACAP2, ARHGEF2, DSE, SPEG, NKTR, CDC42BPB, NAGLU, ANKHD1, LOXHD1, SMTNL1, RBL1, SLX4, ZNF534,
KLF11, C4BPA, MED13, SLC6A8, VSNL1, SPAG6, DDN, SMCHD1, GCAT, PARP16, CCDC91, BUB1B, ZNF138, BRF1, SULT1C3, UNC13B, HECW2, NPHP3, EPHA2, EPC1, FICD, RALGAPB, SNX25, GCNT2, TCAF2,
IGSF9B, USP8, MYORG, TAF3, TMEM184A, DMTN, TKTL2, SLIT1, CAPN13, GNPTAB, KLK10, ARID1B, ZNF433, TBC1D22A, ATP9B, MAPKAPK3, SPATA13, CACNA1I, KIAA1671, DPYD, REV3L, BCS1L, IRF1, SLC28A3, RAPH1,
SNCAIP, BRWD3, HEG1, RMDN3, IRF4, POU5F1B, BCL9L, CNTLN, FBL, COLGALT2, FAM131A, KEL, CTCFL, NIT1, GSDMD, WNK3, ADAMTS20, APCDD1L, OR10A5, NDE1, LRRN2, SEMG1, PRPF31, RAB33B, DLEC1,
SEC23B, RANBP2, MGA, SLC22A13, PIK3R1, ADAM12, MUC4, STAG3, USP9X, BMPER, PCNX1, NKIRAS2, PPFIA1, HERC2, SH3KBP1, GTF3C2, KCNMA1, SLC7A13, MBD1, MUCL3, XPO5, NDUFS2, SART3, UPF3A, NLRP2,
CD163L1, ZNF300, SYT5, GCC2, WDR1, ITPK1, IRS2, CD7, PIK3CG, SPTBN5, PEG3, RBFOX1, PCDHB6, MUC12, RIOK3, MCAT, SMAD1, HACL2, SMAD7, MRPL44, RELB, ELMO1, ZRSR2P1, CORO2B, CAMK1,
SOX13, AMZ1, CST7, SEMA6D, SMPDL3B, PI4KB, KCNJ13, BSN, ZBTB11, TBC1D19, ZNF19, TMPRSS15, NPAS4, DCHS2, ZNF80, CHRM3, ARSH, OR5P2, KIF18B, TAS2R14, PIK3CA, CDH11, AKR1C4, ALOX12B, SLC12A3,
KAT2A, IGSF22, ABHD4, EIF2B5, UIMC1, SLC5A11, ATXN2L, DPRX, LARP4B, PCOLCE, PLOD3, FGL1, DOCK11, COL2A1, SLC35E4, PTGIS, OCLN, ITPR1, RC3H2, KRT28, MAGEB3, SYMPK, ZNF184, PEX13, DHDH,
MACF1, CDH16, AGBL4, PAOX, HS3ST1, CACNA1C, SUPT3H, ARID5B, COL15A1, GRIN2A, PTPRJ, KIF13A, MMP21, UPK1B, ANKRD26, CCNG2, ADCY9, CACNG8, SFSWAP, KLHL28, RECK, MASTL, BOD1L1, DLGAP3, DHX34,
BBS5, TRPM1, RPGRIP1, PCDH11X, DGKE, ZNF213, ZZEF1, CRIM1, GPR153, DGCR2, ZNF875, ADGB, THAP11, ENTPD7, TMEM42, PIK3CB, WDR81, PIP4K2C, BPHL, FBN1, PRKCSH, TRPV2, KMT2D, NAB1, TXNDC16,
MAGEE1, TAOK2, ZNF507, ZNF675, DAPK1, C6, CATSPERB, PDE10A, BCAM, ZNF385D, TM7SF3, SLC6A13, METTL16, DLGAP1, CTNNB1, URB2, OSBPL11, EIF3J, TRIM6-TRIM34, QTGAL, MVK, SLC25A40, PSME2, NFATC1, INSRR,
CEP295, TSR2, TMEM67, G3BP1, MIIP, NOTCH4, MAML3, NGLY1, HAPLN3, PHIP, CTAGE1, SVIL, COL11A2, ZFHX2, ETAA1, CADM1, ARHGEF15, CPT1C, HMBS, RAB11FIP3, LASP1, GUCY2C, SPRED2, CACUL1, ZNF608,
NBPF9, SPHKAP, TRPM3, ANO6, TRNT1, KSR1, NHSL3, PTPRS, TM4SF20, OR1D5, ZNF749, RAB17, WNT5B, MAML2, TAS2R8, CUL2, PTP4A1, CYP3A4, GBP5, CNIH3, UBFD1, MYH11, EBF2, IPO11, METTL2B,
MCTP2, F13B, CSPG4, IQSEC2, PDE7B, PDGFRB, ACOT12, HNRNPU, SLC18A3, OR10A4, HNRNPUL1, SMC1A, PFKL, AGT, PIKFYVE, MTMR8, SLF1, FAIM2, ZYG11B, ZNF805, BBX, TMEM255A, DPM2, MAGEA10, STX11,
PNPLA3, NPAS3, ADGRF4, SLC25A47, SLC22A6, DNMT3B, DENND4A, FERMT1, CKAP2L, DHX35, TRPA1, PRKCZ, NOS3, TBC1D17, ZNF76, HSPG2, RIMS4, NLGN3, GPRIN1, P2RX7, FOXN2, CAMTA1, DGKZ, NME8, CPPED1,
ZFP36L2, PIAS4, ZNF69, MARCHF6, VCAN, WIPI2, MTO1, CTNS, CNP, STEAP4, CHCHD10, UPF2, EML4, HTR2A, FLG, CELF5, DDX27, CPT1B, AP4M1, TNS1, PCLO, CELSR3, SLC36A1, MECP2, EEIG2,
PML, NAGK, NSMAF, ZC3H12B, BRAT1, HYAL2, GPR160, GP1BA, TROAP, ZNF217, CLCNKB, DNTT, APMAP, SLITRK2, CUL7, MS4A5, ZNG1A, CDK5RAP2, CEP290, TIMMDC1, CCNDBP1, ASB2, MKS1, TNFAIP3, SF1,
SOCS1, DAAM2, MTSS2, TENM4, IRF8, CFAP57, ADAM23, ACACB, SCGN, OR13C5, PHF20L1, NBEA, NCOR2, DTX2, MUC5AC, IL16, SI, RPL22, SLCO1C1, MBTPS1, LRPPRC, RTN2, JCAD, SLC24A2, WNK2,
UBA6, DNAH17, SCP2, CD37, PAXIP1, ZNF430, CNOT12, EPHA1, FMNL1, PARP10, TFE3, KMT2C, PPP2R5D, DOK4, INTU, PDE1C, CEMIP2, ZSWIM8, SYT15, MAN1C1, RASA3, UNC79, USP34, SH3RF2, HNF4A,
LRRC30, KALRN, FBXO17
